Organism: Homo sapiens
Source: Harmonizome dataset HuGE Navigator Gene-Phenotype Associations
Set type: phenotype
Association: gene-phenotype associations by automated GWAS curation
Measurement: genetic association by text-mining

Genes (514):
ABCA1, ABCA7, ABCB1, ABCB11, ABCB4, ABCC6, ABCG2, ABCG5, ABCG8, ABO, ACAT2, ACE, ACE2, ACYP2, ADAMTS1, ADAMTS13, ADD1, ADH1B, ADH1C, ADH7, ADIPOQ, ADIPOR2, ADORA3, ADRA1A, ADRA2B,
ADRB1, ADRB2, ADRB3, AGER, AGT, AGTR1, AGTR2, AHSG, AKAP13, AKR1B1, ALDH1B1, ALDH2, ALG14, ALOX12B, ALOX15, ALOX5AP, ALX4, AMPD1, ANGPT1, ANGPTL3, ANGPTL4, ANGPTL8, AP3B1, APC, APOA1,
APOA2, APOA4, APOA5, APOB, APOC1, APOC2, APOC3, APOC4, APOD, APOE, APOF, APOH, APOL1, APOM, AQP10, AR, ARG1, ARL15, AS3MT, ATR, BDKRB1, BDKRB2, BDNF, BHMT, BRAP,
BRINP3, BTNL2, C2, C3, C5, CALM1, CAMTA1, CAPN10, CASQ2, CASR, CAT, CAV1, CBS, CCL11, CCL2, CCL5, CCR2, CCR5, CD14, CD40, CD93, CDK14, CDKN2A, CDKN2B, CDKN2B-AS1,
CELSR2, CES1P1, CETP, CFB, CFD, CFH, CHI3L1, CLU, CMA1, CNDP1, CNTF, COG2, COL18A1, COL3A1, COL5A2, COMT, CPB2, CRP, CSF2, CSNK1D, CST3, CTCF, CTLA4, CTSD, CTSS,
CUBN, CXCL12, CXCL16, CXCR4, CYBA, CYBRD1, CYP11B2, CYP17A1, CYP1A1, CYP27A1, CYP2C19, CYP2C8, CYP2C9, CYP2J2, CYP3A4, CYP3A5, CYP4F2, CYP7A1, DAB2IP, DCC, DDAH2, DMXL2, DNAH11, DNAJC5B, EIF2AK2,
EIF4H, ELANE, ENPP1, EPHX2, ESR1, ESR2, EXT2, F12, F13A1, F2, F2R, F5, F7, F8, FABP2, FADS1, FADS2, FADS3, FCAR, FCGR2A, FCRLB, FDFT1, FGA, FGB, FGG,
FGL1, FN1, FOLH1, FOXO1, FOXO3, FRA1H, FSTL4, FUT3, G6PD, GATA4, GBE1, GC, GCH1, GCK, GCKR, GCLC, GCLM, GHRL, GJA4, GLUL, GNAS, GNB3, GP1BA, GP6, GPX1,
GRM8, GSK3A, GSTM1, GSTM3, GSTM4, GSTM5, GSTP1, GSTT1, HBB, HEATR5B, HFE, HHEX, HIF1A, HIF1AN, HJV, HLA-A, HLA-DQB1, HLA-DRB1, HMGCR, HMOX1, HNF1A, HNF4A, HNRNPUL1, HP, HPS1,
HSPA1A, HSPA1L, HSPA8, HSPD1, HTR2A, HTR2C, ICAM1, IFNG, IL10, IL13, IL15, IL18, IL18BP, IL18R1, IL18RAP, IL1A, IL1B, IL1R1, IL1RN, IL36RN, IL38, IL4, IL4R, IL5RA, IL6,
IL6R, IL6ST, INHBC, INSIG1, INSIG2, INSR, IRF8, IRS1, ITGA2, ITGA2B, ITGAE, ITGB2, ITGB3, ITIH3, JAK2, KAT2B, KCNE2, KCNJ11, KCTD12, KDR, KDSR, KIF6, KNG1, KRT5, KRT74,
LCAT, LDHA, LDLR, LEPR, LGALS14, LGALS2, LIPA, LIPC, LIPE, LIPG, LOX, LPA, LPAL2, LPGAT1, LPL, LRP1, LRP5, LRP6, LRRC31, LTA, LTC4S, LY6G5B, MACO1, MACROD2, MADD,
MAOA, MAX, MBL2, MCM10, MEF2A, MIA3, MIF, MKI67, MLF1, MMP1, MMP12, MMP2, MMP26, MMP3, MMP7, MMP9, MPO, MRAS, MRPS6, MS4A2, MSR1, MT-ND2, MTHFD1L, MTHFR, MTR,
MTRR, MTTP, MYD88, MYH15, MYNN, MYOM3, NAF1, NAXE, NDST1, NECTIN2, NES, NEUROG3, NFKB1, NOD1, NOS1, NOS1AP, NOS2, NOS3, NPC1, NPC1L1, NPPA, NPPB, NPPC, NPR1, NPR2,
NPY, NQO1, NR1H2, NR1H3, NR1H4, NR3C1, NT5E, OAZ1, OR13G1, OR2A25, OR2F2, P2RX6, P2RY1, P2RY12, PAFAH1B2, PALLD, PCSK7, PCSK9, PDE4D, PDGFD, PDGFRA, PDZK1, PECAM1, PGLYRP2, PHACTR1,
PKD2L1, PLA2G10, PLA2G7, PLAT, PLEKHG5, PLG, PLTP, PON1, PON2, PON3, PPARA, PPARD, PPARG, PRDX5, PRKG1, PRMT8, PROC, PROCR, PROS1, PRRC2A, PSMA6, PSMB8, PSMB9, PSRC1, PTGS1,
PTGS2, PTPN1, PTPRA, PWAR1, R3HDM2, RETN, ROS1, RPLP0P4, RREB1, RTEL1, RXRA, RXRG, S1PR1, SAA4, SCAP, SCARB1, SCGB1A1, SCNN1A, SELE, SELENOS, SELL, SELP, SELPLG, SERPINA1, SERPINA12,
SERPINA9, SERPINB8, SERPINC1, SERPINE1, SFTPD, SGIP1, SH2B3, SLC17A1, SLC19A1, SLC22A11, SLC22A12, SLC22A3, SLC26A8, SLC2A2, SLC2A9, SLC30A8, SLC39A7, SLC5A3, SLC6A4, SLCO1B1, SMAD3, SNX19, SOD2, SORT1, SREBF1,
SREBF2, STN1, STRN, SUMO4, TAF1, TAF3, TAS2R38, TAS2R50, TBL1Y, TCF7, TCF7L2, TERC, TERT, TFPI, TFR2, TGFB1, TGFB3, THBD, THBS1, THBS2, THBS4, THRA, TIAM1, TIMP1, TIMP2,
TIMP3, TIMP4, TLR2, TLR4, TMPRSS11B, TNF, TNFRSF11B, TNFRSF1B, TNFSF4, TOX, TP53, TRIB1, TRPM3, UCP2, UCP3, UGT1A1, USP9Y, UTY, VAMP8, VCAM1, VDR, VEGFA, VEGFC, VKORC1, VLDLR,
VTI1A, VWF, WDR12, WDR31, WDR55, ZBTB43, ZBTB46, ZFAT, ZNF132, ZNF202, ZNF208, ZNF568, ZNF627, ZPR1

Gene list: Coronary Disease
An artery disease that is characterized by plaque building up along the inner walls of the arteries of the heart resulting in a narrowing of the arteries and a reduced blood supply to the cardiac muscles. (Human Disease Ontology, DOID_3393)
